RAD21
Homo sapiens, miEAA, TransmiR Transcription factors precursor

microRNAs (897):
hsa-mir-6803, hsa-mir-1264, hsa-mir-6870, hsa-mir-3166, hsa-mir-3175, hsa-mir-4261, hsa-mir-4740, hsa-mir-218-1, hsa-let-7f-2, hsa-mir-5689, hsa-mir-942, hsa-mir-3124, hsa-mir-660, hsa-mir-3179-4, hsa-mir-500b, hsa-mir-4782, hsa-mir-224, hsa-mir-218-2, hsa-mir-3659, hsa-mir-4492, hsa-mir-595, hsa-mir-541, hsa-mir-3671, hsa-mir-125b-1, hsa-mir-6831,
hsa-mir-6730, hsa-mir-7977, hsa-mir-7110, hsa-mir-7-1, hsa-mir-3179-1, hsa-mir-3148, hsa-mir-548u, hsa-mir-199a-1, hsa-mir-7156, hsa-mir-3158-2, hsa-mir-100, hsa-mir-4476, hsa-mir-8052, hsa-mir-4301, hsa-mir-1302-10, hsa-mir-3125, hsa-mir-6892, hsa-mir-4777, hsa-mir-6716, hsa-mir-8089, hsa-mir-4722, hsa-mir-6760, hsa-mir-6068, hsa-mir-4428, hsa-mir-500a,
hsa-mir-1184-1, hsa-mir-3914-2, hsa-mir-20a, hsa-mir-18a, hsa-mir-5187, hsa-mir-6828, hsa-mir-4760, hsa-mir-4315-2, hsa-mir-6132, hsa-mir-4762, hsa-mir-383, hsa-mir-3922, hsa-mir-3194, hsa-mir-4731, hsa-mir-8075, hsa-mir-4712, hsa-mir-6738, hsa-mir-153-2, hsa-mir-4730, hsa-mir-4646, hsa-mir-15a, hsa-mir-11181, hsa-let-7g, hsa-mir-3150a, hsa-mir-10393,
hsa-mir-3975, hsa-mir-3152, hsa-mir-577, hsa-mir-4632, hsa-mir-103a-2, hsa-mir-6888, hsa-mir-6718, hsa-mir-7845, hsa-mir-3131, hsa-mir-1287, hsa-mir-6749, hsa-mir-7158, hsa-mir-4683, hsa-mir-6125, hsa-mir-6786, hsa-mir-6782, hsa-mir-2116, hsa-mir-3714, hsa-mir-602, hsa-mir-3157, hsa-mir-1227, hsa-mir-6731, hsa-mir-3664, hsa-mir-759, hsa-mir-320a,
hsa-mir-3615, hsa-mir-873, hsa-mir-5680, hsa-mir-186, hsa-mir-3197, hsa-mir-196a-2, hsa-mir-5697, hsa-mir-5197, hsa-mir-17, hsa-mir-621, hsa-mir-762, hsa-mir-6875, hsa-mir-4267, hsa-mir-6758, hsa-mir-6811, hsa-mir-7153, hsa-mir-193a, hsa-mir-296, hsa-mir-3661, hsa-mir-1267, hsa-mir-4326, hsa-mir-6780b, hsa-mir-6883, hsa-mir-4443, hsa-mir-5703,
hsa-mir-10397, hsa-mir-421, hsa-mir-184, hsa-mir-7111, hsa-mir-6090, hsa-mir-5707, hsa-mir-98, hsa-mir-12118, hsa-mir-5584, hsa-mir-3185, hsa-mir-9851, hsa-mir-4299, hsa-mir-7152, hsa-mir-5091, hsa-mir-4435-1, hsa-mir-4500, hsa-mir-2861, hsa-mir-3920, hsa-mir-1255a, hsa-mir-3196, hsa-mir-1912, hsa-mir-4784, hsa-mir-6080, hsa-mir-1234, hsa-mir-10394,
hsa-mir-3130-2, hsa-mir-1293, hsa-mir-7976, hsa-mir-2681, hsa-mir-4481, hsa-mir-3193, hsa-mir-342, hsa-mir-6865, hsa-mir-617, hsa-mir-3183, hsa-mir-6729, hsa-mir-8070, hsa-mir-3943, hsa-mir-941-3, hsa-mir-4316, hsa-mir-4293, hsa-mir-766, hsa-mir-656, hsa-mir-101-1, hsa-mir-6766, hsa-mir-625, hsa-mir-6511b-1, hsa-mir-4686, hsa-mir-484, hsa-mir-575,
hsa-mir-5691, hsa-mir-5698, hsa-mir-1469, hsa-mir-647, hsa-mir-548au, hsa-mir-4470, hsa-mir-22, hsa-mir-1302-7, hsa-mir-124-3, hsa-mir-520e, hsa-mir-365a, hsa-mir-10a, hsa-mir-3164, hsa-mir-197, hsa-mir-4647, hsa-mir-3155a, hsa-mir-548ah, hsa-mir-10400, hsa-mir-6871, hsa-mir-6756, hsa-mir-3191, hsa-mir-548aa-2, hsa-mir-592, hsa-mir-12135, hsa-mir-4489,
hsa-mir-4753, hsa-mir-7157, hsa-mir-6872, hsa-mir-6789, hsa-mir-4739, hsa-mir-6784, hsa-mir-6859-1, hsa-mir-4803, hsa-mir-504, hsa-mir-6513, hsa-mir-1302-3, hsa-mir-4531, hsa-mir-152, hsa-mir-1323, hsa-mir-4451, hsa-mir-378d-2, hsa-mir-27b, hsa-mir-548k, hsa-mir-874, hsa-mir-4528, hsa-mir-1914, hsa-mir-548f-1, hsa-mir-609, hsa-mir-12127, hsa-mir-6124,
hsa-mir-5708, hsa-mir-6770-2, hsa-mir-335, hsa-mir-586, hsa-mir-6791, hsa-mir-29b-2, hsa-mir-1225, hsa-mir-1199, hsa-mir-6887, hsa-mir-7843, hsa-mir-7974, hsa-mir-3614, hsa-mir-6129, hsa-mir-764, hsa-mir-5190, hsa-mir-4698, hsa-mir-648, hsa-mir-551b, hsa-mir-28, hsa-mir-195, hsa-mir-130a, hsa-mir-4681, hsa-mir-1229, hsa-mir-193b, hsa-mir-6070,
hsa-mir-12122, hsa-mir-4479, hsa-mir-5692c-2, hsa-mir-4741, hsa-mir-369, hsa-mir-611, hsa-mir-6781, hsa-mir-1272, hsa-mir-10392, hsa-mir-6814, hsa-mir-1290, hsa-mir-5583-2, hsa-mir-6750, hsa-mir-5685, hsa-mir-4323, hsa-mir-603, hsa-mir-4804, hsa-mir-3651, hsa-mir-449b, hsa-mir-1303, hsa-mir-887, hsa-mir-4488, hsa-mir-4457, hsa-mir-5087, hsa-mir-5700,
hsa-mir-6849, hsa-mir-4319, hsa-mir-9899, hsa-mir-5581, hsa-mir-548v, hsa-mir-3064, hsa-mir-6825, hsa-mir-138-1, hsa-mir-3926-2, hsa-mir-6853, hsa-mir-4436b-1, hsa-mir-145, hsa-mir-191, hsa-mir-7150, hsa-mir-583, hsa-mir-3675, hsa-mir-449c, hsa-mir-6879, hsa-mir-6787, hsa-mir-6796, hsa-mir-137, hsa-mir-135a-1, hsa-mir-4669, hsa-mir-1343, hsa-mir-1910,
hsa-mir-3127, hsa-mir-5591, hsa-mir-190a, hsa-mir-148a, hsa-mir-6082, hsa-mir-151a, hsa-mir-1184-3, hsa-mir-8067, hsa-mir-4705, hsa-mir-6880, hsa-mir-4748, hsa-mir-6893, hsa-mir-4307, hsa-mir-585, hsa-mir-3179-2, hsa-mir-6862-2, hsa-mir-7978, hsa-mir-103a-1, hsa-mir-4779, hsa-mir-7844, hsa-mir-4495, hsa-mir-1278, hsa-mir-6794, hsa-mir-657, hsa-mir-11401,
hsa-mir-1207, hsa-mir-4504, hsa-mir-26b, hsa-mir-6818, hsa-mir-601, hsa-mir-6767, hsa-mir-6721, hsa-mir-126, hsa-mir-944, hsa-mir-1306, hsa-mir-1181, hsa-mir-630, hsa-mir-147b, hsa-mir-587, hsa-mir-4535, hsa-mir-4714, hsa-mir-3678, hsa-mir-5003, hsa-mir-614, hsa-mir-6772, hsa-mir-3684, hsa-mir-378i, hsa-mir-3680-2, hsa-mir-4771-2, hsa-mir-26a-1,
hsa-mir-12124, hsa-mir-635, hsa-mir-548ay, hsa-mir-605, hsa-mir-6500, hsa-mir-101-2, hsa-mir-6797, hsa-mir-5006, hsa-mir-141, hsa-mir-10527, hsa-mir-876, hsa-mir-1538, hsa-mir-4315-1, hsa-mir-502, hsa-mir-3960, hsa-mir-339, hsa-mir-345, hsa-mir-3151, hsa-mir-6759, hsa-mir-4424, hsa-mir-3161, hsa-mir-125b-2, hsa-mir-129-1, hsa-mir-1911, hsa-mir-548d-1,
hsa-mir-3919, hsa-mir-548bb, hsa-mir-4322, hsa-mir-31, hsa-mir-4721, hsa-mir-5047, hsa-mir-4768, hsa-mir-6507, hsa-mir-3618, hsa-mir-4660, hsa-mir-4656, hsa-mir-6842, hsa-mir-4801, hsa-mir-4290, hsa-mir-6876, hsa-mir-548at, hsa-mir-3972, hsa-mir-2682, hsa-mir-3176, hsa-mir-6514, hsa-mir-7109, hsa-mir-8086, hsa-mir-4783, hsa-mir-607, hsa-mir-553,
hsa-mir-4291, hsa-mir-362, hsa-mir-6783, hsa-mir-30c-1, hsa-mir-3122, hsa-mir-412, hsa-mir-5088, hsa-mir-885, hsa-mir-4672, hsa-mir-5585, hsa-mir-6511a-4, hsa-mir-4447, hsa-mir-4485, hsa-mir-5688, hsa-mir-202, hsa-mir-3163, hsa-mir-1226, hsa-mir-6793, hsa-mir-1228, hsa-mir-1285-1, hsa-mir-378b, hsa-mir-4310, hsa-mir-1301, hsa-mir-5092, hsa-mir-200c,
hsa-mir-615, hsa-mir-4289, hsa-mir-4633, hsa-mir-3657, hsa-mir-12130, hsa-mir-12117, hsa-mir-9986, hsa-mir-4268, hsa-mir-4478, hsa-mir-3199-1, hsa-mir-4324, hsa-mir-505, hsa-mir-7155, hsa-mir-6075, hsa-mir-10523, hsa-mir-5009, hsa-mir-548s, hsa-mir-122b, hsa-mir-5004, hsa-mir-9718, hsa-mir-23b, hsa-mir-3686, hsa-mir-133a-2, hsa-mir-4257, hsa-mir-6819,
hsa-mir-6885, hsa-mir-4512, hsa-mir-6840, hsa-mir-663a, hsa-mir-6889, hsa-mir-6765, hsa-mir-1302-5, hsa-mir-21, hsa-mir-1296, hsa-mir-3137, hsa-mir-568, hsa-mir-548h-3, hsa-mir-5687, hsa-mir-5706, hsa-mir-6769a, hsa-mir-6843, hsa-mir-4688, hsa-mir-4640, hsa-mir-6748, hsa-mir-769, hsa-mir-3939, hsa-mir-4729, hsa-mir-4506, hsa-mir-634, hsa-mir-320e,
hsa-mir-2278, hsa-mir-3130-1, hsa-mir-1281, hsa-mir-3925, hsa-mir-1233-2, hsa-mir-4648, hsa-mir-8058, hsa-mir-7151, hsa-mir-3663, hsa-mir-623, hsa-mir-770, hsa-mir-6499, hsa-mir-670, hsa-mir-24-1, hsa-mir-2467, hsa-mir-5188, hsa-mir-4474, hsa-mir-629, hsa-mir-19b-1, hsa-mir-3116-2, hsa-mir-2909, hsa-mir-559, hsa-mir-34a, hsa-mir-548aq, hsa-mir-7855,
hsa-mir-6753, hsa-mir-10526, hsa-mir-7847, hsa-mir-4308, hsa-mir-626, hsa-mir-11399, hsa-mir-708, hsa-mir-1245a, hsa-mir-548ac, hsa-mir-4511, hsa-mir-7846, hsa-mir-4754, hsa-mir-3929, hsa-mir-3940, hsa-mir-139, hsa-mir-1284, hsa-mir-6779, hsa-mir-578, hsa-mir-675, hsa-mir-3140, hsa-mir-6773, hsa-mir-4251, hsa-mir-1909, hsa-mir-6504, hsa-mir-6864,
hsa-mir-501, hsa-mir-422a, hsa-mir-6505, hsa-mir-4727, hsa-mir-4295, hsa-mir-4724, hsa-mir-6069, hsa-mir-548ao, hsa-mir-221, hsa-mir-3126, hsa-mir-6886, hsa-mir-4652, hsa-mir-196b, hsa-mir-644a, hsa-mir-5010, hsa-mir-6837, hsa-mir-4642, hsa-mir-511, hsa-mir-3913-1, hsa-mir-4664, hsa-mir-10398, hsa-mir-620, hsa-mir-6081, hsa-mir-7705, hsa-mir-638,
hsa-mir-92b, hsa-mir-483, hsa-mir-4756, hsa-mir-338, hsa-mir-1539, hsa-mir-326, hsa-mir-148b, hsa-mir-6511a-2, hsa-mir-4483, hsa-mir-4448, hsa-mir-1237, hsa-mir-194-2, hsa-mir-6745, hsa-mir-1244-1, hsa-mir-938, hsa-mir-6848, hsa-mir-455, hsa-mir-5008, hsa-mir-8055, hsa-mir-8082, hsa-mir-7106, hsa-mir-4433a, hsa-mir-4519, hsa-mir-5571, hsa-mir-199a-2,
hsa-mir-6827, hsa-mir-548x-2, hsa-mir-2276, hsa-mir-2277, hsa-mir-6856, hsa-mir-9-3, hsa-mir-4274, hsa-mir-10525, hsa-mir-6884, hsa-mir-4503, hsa-mir-6846, hsa-mir-6829, hsa-mir-6881, hsa-mir-8077, hsa-mir-718, hsa-mir-4743, hsa-mir-760, hsa-mir-4667, hsa-mir-4521, hsa-mir-3170, hsa-mir-6824, hsa-mir-6516, hsa-mir-3199-2, hsa-mir-498, hsa-mir-6845,
hsa-mir-499a, hsa-mir-1251, hsa-mir-4473, hsa-mir-4671, hsa-mir-1238, hsa-mir-6860, hsa-mir-4668, hsa-mir-604, hsa-mir-6820, hsa-mir-548o-2, hsa-mir-4793, hsa-mir-4530, hsa-mir-4254, hsa-mir-5587, hsa-mir-6835, hsa-mir-584, hsa-mir-12133, hsa-let-7c, hsa-mir-5089, hsa-mir-5094, hsa-mir-6508, hsa-mir-6855, hsa-mir-6813, hsa-mir-3160-1, hsa-mir-4527,
hsa-mir-330, hsa-mir-3649, hsa-mir-3179-3, hsa-mir-4533, hsa-mir-619, hsa-mir-135b, hsa-mir-4525, hsa-mir-4663, hsa-mir-4651, hsa-mir-6790, hsa-mir-941-1, hsa-mir-548q, hsa-mir-646, hsa-mir-4486, hsa-mir-661, hsa-mir-8066, hsa-mir-4540, hsa-mir-12132, hsa-mir-6506, hsa-mir-4655, hsa-mir-4266, hsa-mir-4794, hsa-mir-3188, hsa-mir-6882, hsa-mir-3129,
hsa-mir-1243, hsa-mir-212, hsa-mir-4677, hsa-mir-628, hsa-mir-4637, hsa-mir-548n, hsa-mir-6862-1, hsa-mir-153-1, hsa-mir-1286, hsa-mir-4666b, hsa-mir-8078, hsa-mir-3167, hsa-mir-1273c, hsa-mir-6737, hsa-mir-4645, hsa-mir-4467, hsa-mir-6511a-3, hsa-mir-4505, hsa-mir-564, hsa-mir-6805, hsa-mir-374a, hsa-mir-6844, hsa-mir-370, hsa-mir-1-1, hsa-mir-181c,
hsa-mir-936, hsa-mir-4639, hsa-mir-589, hsa-mir-1233-1, hsa-mir-6806, hsa-mir-140, hsa-mir-374b, hsa-mir-1302-11, hsa-mir-1180, hsa-mir-1200, hsa-mir-1298, hsa-mir-4649, hsa-mir-5090, hsa-mir-922, hsa-let-7i, hsa-mir-4723, hsa-mir-4256, hsa-mir-187, hsa-mir-132, hsa-mir-8064, hsa-mir-3666, hsa-mir-548ak, hsa-mir-6866, hsa-mir-567, hsa-mir-3182,
hsa-mir-6867, hsa-mir-4710, hsa-mir-1184-2, hsa-mir-4695, hsa-mir-12114, hsa-mir-135a-2, hsa-mir-29c, hsa-mir-642b, hsa-mir-598, hsa-mir-6808, hsa-mir-4644, hsa-mir-4744, hsa-mir-6869, hsa-mir-545, hsa-mir-937, hsa-mir-3611, hsa-mir-6757, hsa-mir-4260, hsa-mir-449a, hsa-mir-1252, hsa-mir-5191, hsa-mir-99a, hsa-mir-640, hsa-mir-3609, hsa-mir-6735,
hsa-mir-4450, hsa-mir-4536-2, hsa-mir-1976, hsa-mir-4287, hsa-mir-1288, hsa-mir-4434, hsa-mir-2355, hsa-mir-548f-3, hsa-mir-6812, hsa-mir-9-2, hsa-mir-7854, hsa-mir-569, hsa-mir-6072, hsa-mir-4477b, hsa-mir-1247, hsa-mir-1825, hsa-mir-5579, hsa-mir-6126, hsa-mir-6755, hsa-mir-6809, hsa-mir-7161, hsa-mir-320b-2, hsa-mir-12136, hsa-mir-6740, hsa-mir-4706,
hsa-mir-3177, hsa-mir-4697, hsa-mir-581, hsa-mir-4795, hsa-mir-6852, hsa-mir-4440, hsa-mir-3913-2, hsa-mir-1294, hsa-mir-8059, hsa-mir-214, hsa-mir-1322, hsa-mir-561, hsa-mir-4421, hsa-mir-10396a, hsa-mir-521-1, hsa-mir-6877, hsa-mir-6826, hsa-mir-3648-2, hsa-mir-9900, hsa-mir-4666a, hsa-mir-636, hsa-let-7a-2, hsa-mir-6726, hsa-mir-4658, hsa-mir-943,
hsa-mir-128-2, hsa-mir-941-4, hsa-mir-1271, hsa-mir-551a, hsa-mir-522, hsa-mir-425, hsa-mir-4680, hsa-mir-532, hsa-mir-941-2, hsa-mir-122, hsa-mir-181d, hsa-mir-4263, hsa-mir-155, hsa-mir-188, hsa-mir-298, hsa-mir-92a-1, hsa-mir-6084, hsa-mir-548d-2, hsa-mir-128-1, hsa-mir-6511b-2, hsa-mir-409, hsa-mir-1537, hsa-mir-6510, hsa-mir-4320, hsa-mir-3155b,
hsa-mir-150, hsa-mir-6817, hsa-mir-555, hsa-mir-410, hsa-mir-3180-5, hsa-mir-1913, hsa-mir-6802, hsa-mir-3938, hsa-mir-9-1, hsa-mir-6874, hsa-mir-4526, hsa-mir-185, hsa-mir-3074, hsa-mir-448, hsa-mir-9898, hsa-mir-486-1, hsa-mir-6734, hsa-mir-6815, hsa-mir-4687, hsa-mir-5787, hsa-mir-6774, hsa-mir-4441, hsa-mir-3146, hsa-mir-5196, hsa-mir-4771-1,
hsa-mir-146b, hsa-mir-941-5, hsa-mir-19a, hsa-mir-5704, hsa-mir-548z, hsa-mir-3128, hsa-mir-939, hsa-mir-4774, hsa-mir-3115, hsa-mir-4764, hsa-mir-375, hsa-mir-6838, hsa-mir-192, hsa-mir-593, hsa-mir-16-1, hsa-mir-3915, hsa-mir-556, hsa-mir-548h-5, hsa-mir-497, hsa-mir-3529, hsa-mir-1224, hsa-mir-4761, hsa-mir-4736, hsa-mir-3613, hsa-mir-548ax,
hsa-mir-196a-1, hsa-mir-4802, hsa-mir-548b, hsa-mir-548e, hsa-mir-1307, hsa-mir-1908, hsa-mir-4798, hsa-mir-7-3, hsa-mir-1249, hsa-mir-6771, hsa-mir-1302-2, hsa-mir-7112, hsa-mir-4796, hsa-mir-222, hsa-mir-3189, hsa-mir-5001, hsa-mir-6529, hsa-mir-6739, hsa-mir-576, hsa-mir-3658, hsa-mir-6775, hsa-mir-4258, hsa-mir-7706, hsa-mir-550a-1, hsa-mir-3650,
hsa-mir-1245b, hsa-mir-6823, hsa-mir-8072, hsa-mir-548f-5, hsa-mir-921, hsa-mir-1915, hsa-mir-6868, hsa-mir-6798, hsa-mir-548c, hsa-mir-4296, hsa-mir-4513, hsa-mir-3120, hsa-mir-4787, hsa-mir-6878, hsa-mir-3135a, hsa-mir-6859-3, hsa-mir-6804, hsa-mir-4654, hsa-mir-1302-8, hsa-mir-608, hsa-mir-452, hsa-mir-6841
